Set: succinate dehydrogenase complex
Organism: Homo sapiens
Source: Harmonizome dataset COMPARTMENTS Text-mining Protein Localization Evidence Scores
Set type: cellular component
Association: protein-cellular component associations from automated text-mining of biomedical literature
Measurement: association by text-mining
A multimeric complex which consists of flavoprotein (subunit A ; InterPro:IPR003952), iron-sulfur protein (subunit B) and membrane-bound cytochrome b560 (subunit C; InterPro:IPR000701). In some Archaea, the membrane-bound subunits (C or C and D) do not necessarily contain heme. Membrane-bound subunits can bind or react with quinones. (Gene Ontology, GO_0045281)

Genes (56):
- SDHB (succinate dehydrogenase complex iron sulfur subunit B)
- SDHA (succinate dehydrogenase complex flavoprotein subunit A)
- SDHC (succinate dehydrogenase complex subunit C)
- SDHD (succinate dehydrogenase complex subunit D)
- PDGFRA (platelet derived growth factor receptor alpha)
- UQCRC2 (ubiquinol-cytochrome c reductase core protein 2)
- MTG1 (mitochondrial ribosome associated GTPase 1)
- SDHAF2 (succinate dehydrogenase complex assembly factor 2)
- SDHAF1 (succinate dehydrogenase complex assembly factor 1)
- NDUFS3 (NADH:ubiquinone oxidoreductase core subunit S3)
- KIRREL3 (kirre like nephrin family adhesion molecule 3)
- LRCH4 (leucine rich repeats and calponin homology domain containing 4)
- ANO1 (anoctamin 1)
- HMBS (hydroxymethylbilane synthase)
- YWHAZ (tyrosine 3-monooxygenase/tryptophan 5-monooxygenase activation protein zeta)
- UBC (ubiquitin C)
- PGLS (6-phosphogluconolactonase)
- RPS27A (ribosomal protein S27a)
- RPL30 (ribosomal protein L30)
- RPS11 (ribosomal protein S11)
- MIR210 (microRNA 210)
- KIT (KIT proto-oncogene, receptor tyrosine kinase)
- UBB (ubiquitin B)
- LHX2 (LIM homeobox 2)
- LHFPL5 (LHFPL tetraspan subfamily member 5)
- KIRREL1 (kirre like nephrin family adhesion molecule 1)
- ATP5PO (ATP synthase peripheral stalk subunit OSCP)
- FBLN5 (fibulin 5)
- GAPDH (glyceraldehyde-3-phosphate dehydrogenase)
- FTO (FTO alpha-ketoglutarate dependent dioxygenase)
- HPRT1 (hypoxanthine phosphoribosyltransferase 1)
- B2M (beta-2-microglobulin)
- RET (ret proto-oncogene)
- FH (fumarate hydratase)
- ACTB (actin beta)
- ACSS2 (acyl-CoA synthetase short chain family member 2)
- ACTG1 (actin gamma 1)
- MPV17 (mitochondrial inner membrane protein MPV17)
- EIF4G2 (eukaryotic translation initiation factor 4 gamma 2)
- CELSR3 (cadherin EGF LAG seven-pass G-type receptor 3)
- RASSF1 (Ras association domain family member 1)
- SAMHD1 (SAM and HD domain containing deoxynucleoside triphosphate triphosphohydrolase 1)
- IGF1 (insulin like growth factor 1)
- RPS3 (ribosomal protein S3)
- MMD (monocyte to macrophage differentiation associated)
- VHL (von Hippel-Lindau tumor suppressor)
- CARTPT (CART prepropeptide)
- CS (citrate synthase)
- PPIA (peptidylprolyl isomerase A)
- COX4I1 (cytochrome c oxidase subunit 4I1)
- FXN (frataxin)
- NEFL (neurofilament light chain)
- IGF1R (insulin like growth factor 1 receptor)
- TBP (TATA-box binding protein)
- HTT (huntingtin)
- ESR2 (estrogen receptor 2)
